Set: multidrug
Species: Homo sapiens
Database: Harmonizome dataset GeneRIF Biological Term Annotations
Set type: biological term
Association: gene-biological term associations from literature-supported statements describing functions of genes
Measurement: association by literature curation

Genes (141):
- MIR495 (microRNA 495)
- HSPB2 (heat shock protein family B (small) member 2)
- CDX2 (caudal type homeobox 2)
- PTGS2 (prostaglandin-endoperoxide synthase 2)
- CUL4A (cullin 4A)
- MIR296 (microRNA 296)
- SP1 (Sp1 transcription factor)
- CIAPIN1 (cytokine induced apoptosis inhibitor 1)
- ABCB1 (ATP binding cassette subfamily B member 1)
- WASF1 (WASP family member 1)
- KLF8 (KLF transcription factor 8)
- PRKCA (protein kinase C alpha)
- EZH2 (enhancer of zeste 2 polycomb repressive complex 2 subunit)
- MCL1 (MCL1 apoptosis regulator, BCL2 family member)
- CAVIN1 (caveolae associated protein 1)
- E2F1 (E2F transcription factor 1)
- MIR200B (microRNA 200b)
- JUN (Jun proto-oncogene, AP-1 transcription factor subunit)
- MSN (moesin)
- CFTR (CF transmembrane conductance regulator)
- RASSF1 (Ras association domain family member 1)
- MRS2 (magnesium transporter MRS2)
- ABCC11 (ATP binding cassette subfamily C member 11)
- PPP1R1B (protein phosphatase 1 regulatory inhibitor subunit 1B)
- CSPG4 (chondroitin sulfate proteoglycan 4)
- PIK3CG (phosphatidylinositol-4,5-bisphosphate 3-kinase catalytic subunit gamma)
- CRADD (CARD and death domain containing adaptor protein)
- ST6GAL1 (ST6 beta-galactoside alpha-2,6-sialyltransferase 1)
- ABCC3 (ATP binding cassette subfamily C member 3)
- RDX (radixin)
- IL24 (interleukin 24)
- ABCC4 (ATP binding cassette subfamily C member 4 (PEL blood group))
- MMP9 (matrix metallopeptidase 9)
- STAT3 (signal transducer and activator of transcription 3)
- ABCC2 (ATP binding cassette subfamily C member 2)
- B4GALT1 (beta-1,4-galactosyltransferase 1)
- MAPK9 (mitogen-activated protein kinase 9)
- EGR1 (early growth response 1)
- SIRT1 (sirtuin 1)
- ZAP70 (zeta chain of T cell receptor associated protein kinase 70)
- ABCC10 (ATP binding cassette subfamily C member 10)
- BMX (BMX non-receptor tyrosine kinase)
- GADD45A (growth arrest and DNA damage inducible alpha)
- RUNX3 (RUNX family transcription factor 3)
- SATB1 (SATB homeobox 1)
- LIMK2 (LIM domain kinase 2)
- DNMT3B (DNA methyltransferase 3 beta)
- RND3 (Rho family GTPase 3)
- ANXA3 (annexin A3)
- MIR297 (microRNA 297)
- NOTCH1 (notch receptor 1)
- CXCL8 (C-X-C motif chemokine ligand 8)
- SMO (smoothened, frizzled class receptor)
- GDNF (glial cell derived neurotrophic factor)
- HSPB1 (heat shock protein family B (small) member 1)
- YBX1 (Y-box binding protein 1)
- MIR106A (microRNA 106a)
- BLVRA (biliverdin reductase A)
- GAS1 (growth arrest specific 1)
- SGO1 (shugoshin 1)
- ATP5PB (ATP synthase peripheral stalk-membrane subunit b)
- YRDC (yrdC N6-threonylcarbamoyltransferase domain containing)
- KCNH1 (potassium voltage-gated channel subfamily H member 1)
- ABCG2 (ATP binding cassette subfamily G member 2 (JR blood group))
- PGK1 (phosphoglycerate kinase 1)
- HLA-E (major histocompatibility complex, class I, E)
- IL6 (interleukin 6)
- ANXA2 (annexin A2)
- BAX (BCL2 associated X, apoptosis regulator)
- ID4 (inhibitor of DNA binding 4)
- LAPTM4B (lysosomal protein transmembrane 4 beta)
- PSMD14 (proteasome 26S subunit, non-ATPase 14)
- SLC3A2 (solute carrier family 3 member 2)
- NR1I2 (nuclear receptor subfamily 1 group I member 2)
- ERBB2 (erb-b2 receptor tyrosine kinase 2)
- SP3 (Sp3 transcription factor)
- SLC47A1 (solute carrier family 47 member 1)
- MIR381 (microRNA 381)
- KRT8 (keratin 8)
- ZEB2 (zinc finger E-box binding homeobox 2)
- SPP1 (secreted phosphoprotein 1)
- MAPK14 (mitogen-activated protein kinase 14)
- TERT (telomerase reverse transcriptase)
- AKT1 (AKT serine/threonine kinase 1)
- ABCC5 (ATP binding cassette subfamily C member 5)
- TRAP1 (TNF receptor associated protein 1)
- MMP2 (matrix metallopeptidase 2)
- UGCG (UDP-glucose ceramide glucosyltransferase)
- CD40LG (CD40 ligand)
- ESR1 (estrogen receptor 1)
- MAPK1 (mitogen-activated protein kinase 1)
- NFE2L2 (NFE2 like bZIP transcription factor 2)
- MAPK3 (mitogen-activated protein kinase 3)
- CD44 (CD44 molecule (IN blood group))
- POLR1H (RNA polymerase I subunit H)
- FZD1 (frizzled class receptor 1)
- EGFR (epidermal growth factor receptor)
- PSMD10 (proteasome 26S subunit, non-ATPase 10)
- MT1G (metallothionein 1G)
- IGF1R (insulin like growth factor 1 receptor)
- ABCC1 (ATP binding cassette subfamily C member 1 (ABCC1 blood group))
- SFRP5 (secreted frizzled related protein 5)
- OCLN (occludin)
- ADGRG1 (adhesion G protein-coupled receptor G1)
- ETV4 (ETS variant transcription factor 4)
- NR1H4 (nuclear receptor subfamily 1 group H member 4)
- EZR (ezrin)
- NFKB1 (nuclear factor kappa B subunit 1)
- GSTP1 (glutathione S-transferase pi 1)
- MAPK10 (mitogen-activated protein kinase 10)
- PITX2 (paired like homeodomain 2)
- PTEN (phosphatase and tensin homolog)
- PGPEP1 (pyroglutamyl-peptidase I)
- MVP (major vault protein)
- SRI (sorcin)
- TP53 (tumor protein p53)
- ABCB4 (ATP binding cassette subfamily B member 4)
- MIR130B (microRNA 130b)
- MIR27A (microRNA 27a)
- STARD7 (StAR related lipid transfer domain containing 7)
- TUBB1 (tubulin beta 1 class VI)
- MDK (midkine)
- CACYBP (calcyclin binding protein)
- MAPK8 (mitogen-activated protein kinase 8)
- B4GALT5 (beta-1,4-galactosyltransferase 5)
- HIF1A (hypoxia inducible factor 1 subunit alpha)
- ACTB (actin beta)
- BIRC5 (baculoviral IAP repeat containing 5)
- MIR137 (microRNA 137)
- CCR9 (C-C motif chemokine receptor 9)
- HLA-A (major histocompatibility complex, class I, A)
- MIR223 (microRNA 223)
- ATF4 (activating transcription factor 4)
- MYOD1 (myogenic differentiation 1)
- TUBB3 (tubulin beta 3 class III)
- MIR326 (microRNA 326)
- BSG (basigin (Ok blood group))
- CDH1 (cadherin 1)
- ATP7B (ATPase copper transporting beta)
- NEWENTRY
- RAB6C (RAB6C, member RAS oncogene family)
